hypotrichosis 12
Drosophila melanogaster, Alliance of Genome Resources disease annotations

A hypotrichosis that has material basis in a autosomal dominant mutation of the RPL21 gene on chromosome 13q12.2.

Identifier: DOID:0110709
Synonyms: hypotrichosis type 12; HYPT12
Parent terms: is a autosomal dominant disease; is a hypotrichosis
Evidence codes: IEA electronic annotation

Associated genes (1):
- RpL21 (Ribosomal protein L21): implicated via orthology, IEA based on RPL21 (Hsa)
